oculocerebrorenal syndrome
Homo sapiens, GenCC gene-disease validity submissions

Identifier: MONDO:0010645

Genes (1):
- OCRL (OCRL inositol polyphosphate-5-phosphatase): definitive (x-linked, Ambry Genetics); definitive (x-linked, ClinGen) PMID:7573041 PMID:9199559; strong (x-linked, Labcorp Genetics (formerly Invitae)) PMID:9048911 PMID:21031565; definitive (x-linked, Laboratory for Molecular Medicine); 4 more
